# GO0005776 autophagic vacuole

Organism: Mus musculus
Source: miEAA, miRWalk GO mature

microRNAs (12):
- mmu-let-7b-5p
- mmu-miR-149-5p
- mmu-miR-155-5p
- mmu-miR-15a-5p
- mmu-miR-181a-5p
- mmu-miR-223-3p
- mmu-miR-26a-5p
- mmu-miR-297a-5p
- mmu-miR-30e-5p
- mmu-miR-324-3p
- mmu-miR-340-5p
- mmu-miR-425-5p
